Disease: severe intellectual disability-poor language-strabismus-grimacing face-long fingers syndrome
Species: Homo sapiens
Database: GenCC gene-disease validity submissions
Identifier: MONDO:0014034

Genes (1):
- GATAD2B (GATA zinc finger domain containing 2B): definitive (autosomal dominant, ClinGen) PMID:23644463 PMID:28077840; strong (autosomal dominant, Illumina) PMID:23033978 PMID:23644463; strong (autosomal dominant, Labcorp Genetics (formerly Invitae)) PMID:23033978 PMID:25356899; supportive (autosomal dominant, Orphanet) PMID:23644463; 2 more
